LAPTM4A (Homo sapiens): relations recorded in curated interaction databases

LAPTM4A interacts with ATF2 (BIND) [PMID 15546613]; BAG6 (IntAct) [PMID 32814053]; BRK1 (IntAct) [PMID 32814053]; CREB3 (IntAct) [PMID 31515488]; CTNNB1 (BIND) [PMID 15735679]; DDX39A (BioGRID) [PMID 32393512]; DLK1 (BioGRID) [PMID 33961781]; DMWD (IntAct) [PMID 32814053]; E2F1 (BIND) [PMID 11799067, 12808131, 15619620]; E2F3 (BIND) [PMID 11799067]; E2F4 (BIND) [PMID 11799067, 15525513, 15782160]; EEF1D (IntAct) [PMID 32814053]; ELAVL1 (BioGRID) [PMID 19322201]; ESR1 (BIND) [PMID 15345050]; FAM234B (IntAct/BioGRID) [PMID 28514442, 33961781]; FFAR2 (IntAct/BioGRID) [PMID 32296183]; FLI1 (BIND) [PMID 16007217]; FOXO3 (BIND) [PMID 15688014]; GLP1R (BioGRID) [PMID 28597972]; HCST (BioGRID) [PMID 33961781]; HIF1A (BIND) [PMID 15780936]; HNF4A (BIND) [PMID 14988562]; HNRNPH1 (BioGRID) [PMID 26760575]; HNRNPU (BioGRID) [PMID 22939629]; IGF2BP3 (BioGRID) [PMID 22939629].
LAPTM4A interacts with JUN (BIND) [PMID 15546613]; KLF11 (IntAct) [PMID 32814053]; LMBR1L (BioGRID) [PMID 31073040]; MBD1 (BIND) [PMID 14633992]; MBD2 (BIND) [PMID 14633992]; MBD3 (BIND) [PMID 14633992]; MECP2 (BIND) [PMID 14633992]; MTNR1A (IntAct/BioGRID) [PMID 26514267]; MYC (BIND) [PMID 15780936]; NEDD4 (BioGRID) [PMID 22096579, 33836347, 34297722]; POLR2A (BIND) [PMID 15899964]; RBL2 (BIND) [PMID 15525513]; RHOC (BioGRID) [PMID 31871319]; RUSF1 (IntAct/BioGRID) [PMID 28514442, 33961781]; SLC22A1 (BioGRID) [PMID 31318583]; SLC22A2 (BioGRID) [PMID 31318583]; SP1 (BIND) [PMID 15780936]; SPRED1 (IntAct) [PMID 32814053]; SUN3 (BioGRID) [PMID 33961781]; TAF1 (BIND) [PMID 12808131, 15899964, 15988478]; TFRC (BioGRID) [PMID 22096579]; TMED8 (IntAct/BioGRID) [PMID 32296183]; TP53 (BIND) [PMID 15780936, 16009130]; TRIM55 (BioGRID) [PMID 31391242]; TRIM63 (BioGRID) [PMID 31391242].
LAPTM4A interacts with TSPAN31 (BioGRID) [PMID 33961781]; TUBB3 (BioGRID/HPRD) [PMID 16169070]; TUBB4A (IntAct) [PMID 16169070]; UGT1A5 (BioGRID) [PMID 33961781]; UNK (BioGRID) [PMID 25737280]; UQCRB (IntAct) [PMID 32814053]; WWP2 (BioGRID) [PMID 25071155].